Organism: Danio rerio
Source: FishEnrichr library GO Biological Process GeneRIF Predicted zscore
Set type: genes predicted for the term from their co-expression with genes already linked to it

Genes (84):
- ahctf1 (AT-hook containing transcription factor 1)
- ajuba (ajuba LIM protein)
- akt2 (AKT serine/threonine kinase 2)
- anln (anillin, actin binding protein)
- apoa4b.1 (apolipoprotein A4 b, tandem duplicate 1)
- aspm (assembly factor for spindle microtubules)
- asz1 (ankyrin repeat, SAM and basic leucine zipper domain containing 1)
- aurka (aurora kinase A)
- avd (avidin)
- bmb (brambleberry)
- bmp15 (bone morphogenetic protein 15)
- brca2 (BRCA2 DNA repair associated)
- buc (bucky ball)
- ca15b (carbonic anhydrase 15b)
- cad (carbamoyl-phosphate synthetase 2, aspartate transcarbamylase, and dihydroorotase)
- caprin2 (caprin family member 2)
- ccnb1 (cyclin B1)
- ccnb2 (cyclin B2)
- ccne1 (cyclin E1)
- cdh1 (cadherin 1, type 1, E-cadherin (epithelial))
- cdk2 (cyclin dependent kinase 2)
- cdt1 (chromatin licensing and DNA replication factor 1)
- cnot8 (CCR4-NOT transcription complex, subunit 8)
- cnp (2',3'-cyclic nucleotide 3' phosphodiesterase)
- cnpy1 (canopy FGF signaling regulator 1)
- ctnna1 (catenin alpha 1)
- ctsba (cathepsin Ba)
- cxadr (CXADR cell adhesion molecule)
- cyp11a1.1 (cytochrome P450 family 11 subfamily A member 1, tandem duplicate 1)
- dnmt1 (DNA methyltransferase 1)
- dtl (denticleless E3 ubiquitin protein ligase adapter)
- epcam (epithelial cell adhesion molecule)
- ephb4b (eph receptor B4b)
- esco2 (establishment of sister chromatid cohesion N-acetyltransferase 2)
- fgfr1a (fibroblast growth factor receptor 1a)
- gdf3 (growth differentiation factor 3)
- gspt1l (G1 to S phase transition 1, like)
- hells (helicase, lymphoid specific)
- hmmr (hyaluronan mediated motility receptor)
- ippk (inositol-pentakisphosphate 2-kinase)
- irag2 (inositol 1,4,5-triphosphate receptor associated 2)
- jmjd6 (jumonji domain containing 6, arginine demethylase and lysine hydroxylase)
- kif11 (kinesin family member 11)
- llgl1 (LLGL scribble cell polarity complex component 1)
- lmo7b (LIM domain 7b)
- lnx2b (ligand of numb-protein X 2b)
- micall2a (mical-like 2a)
- micall2b (mical-like 2b)
- mthfd1b (methylenetetrahydrofolate dehydrogenase (NADP+ dependent) 1b)
- myh9a (myosin, heavy chain 9a, non-muscle)
- mylipa (myosin regulatory light chain interacting protein a)
- nanog (nanog homeobox)
- ncapd2 (non-SMC condensin I complex, subunit D2)
- ncaph (non-SMC condensin I complex, subunit H)
- p2rx4a (purinergic receptor P2X, ligand-gated ion channel, 4a)
- pak4 (p21 protein (Cdc42/Rac)-activated kinase 4)
- pard6gb (par-6 family cell polarity regulator gamma b)
- pitpnaa (phosphatidylinositol transfer protein, alpha a)
- plk1 (polo-like kinase 1 (Drosophila))
- plxnb2a.1 (plexin b2a, tandem duplicate 1)
- prmt6 (protein arginine methyltransferase 6)
- prpf8 (pre-mRNA processing factor 8)
- rarab (retinoic acid receptor, alpha b)
- rbpja (recombination signal binding protein for immunoglobulin kappa J region a)
- ror2 (receptor tyrosine kinase-like orphan receptor 2)
- rtn4a (reticulon 4a)
- ryk (receptor like tyrosine kinase)
- sass6 (SAS-6 centriolar assembly protein)
- selenoh (selenoprotein H)
- septin9a (septin 9a)
- slc16a3b (solute carrier family 16 member 3b)
- slc25a25a (solute carrier family 25 member 25a)
- smad5 (SMAD family member 5)
- smyd5 (SMYD family member 5)
- sox19b (SRY-box transcription factor 19b)
- spns1 (SPNS lysolipid transporter 1, lysophospholipid)
- tbp (TATA box binding protein)
- tjp3 (tight junction protein 3)
- tmprss4a (transmembrane serine protease 4a)
- tnpo2a (transportin 2a)
- top2a (DNA topoisomerase II alpha)
- ttk (ttk protein kinase)
- uhrf1 (ubiquitin-like with PHD and ring finger domains 1)
- unga (uracil DNA glycosylase a)

Gene list: cleavage furrow formation (GO:0036089)
